C10orf67
Homo sapiens, miEAA, miRTarBase mature

microRNAs (20):
- hsa-miR-4535
- hsa-miR-1228-3p
- hsa-miR-582-3p
- hsa-miR-362-3p
- hsa-miR-3652
- hsa-miR-5011-5p
- hsa-miR-5589-5p
- hsa-miR-3064-5p
- hsa-miR-190a-3p
- hsa-miR-4733-5p
- hsa-miR-4505
- hsa-miR-5787
- hsa-miR-4430
- hsa-miR-6504-5p
- hsa-miR-329-3p
- hsa-miR-1277-5p
- hsa-miR-6842-3p
- hsa-miR-6814-5p
- hsa-miR-6765-3p
- hsa-miR-8485
